# GOBP_ALDEHYDE_METABOLIC_PROCESS

Organism: Homo sapiens
Source: MSigDB 2026.2.Hs, GO biological process

aldehyde metabolic process

Members (71):
- ABCA4 (ATP binding cassette subfamily A member 4)
- ADH4 (alcohol dehydrogenase 4 (class II), pi polypeptide)
- ADH5 (alcohol dehydrogenase 5 (class III), chi polypeptide)
- AGXT (alanine--glyoxylate aminotransferase)
- AGXT2 (alanine--glyoxylate aminotransferase 2)
- AKR1A1 (aldo-keto reductase family 1 member A1)
- AKR1C1 (aldo-keto reductase family 1 member C1)
- AKR1C3 (aldo-keto reductase family 1 member C3)
- AKR7A2 (aldo-keto reductase family 7 member A2)
- AKR7A3 (aldo-keto reductase family 7 member A3)
- AKR7L (aldo-keto reductase family 7 like (gene/pseudogene))
- ALDH1A1 (aldehyde dehydrogenase 1 family member A1)
- ALDH1A2 (aldehyde dehydrogenase 1 family member A2)
- ALDH1A3 (aldehyde dehydrogenase 1 family member A3)
- ALDH1B1 (aldehyde dehydrogenase 1 family member B1)
- ALDH2 (aldehyde dehydrogenase 2 family member)
- ALDH3A1 (aldehyde dehydrogenase 3 family member A1)
- ALDH3A2 (aldehyde dehydrogenase 3 family member A2)
- ALDH3B1 (aldehyde dehydrogenase 3 family member B1)
- ALDH3B2 (aldehyde dehydrogenase 3 family member B2)
- ALDH7A1 (aldehyde dehydrogenase 7 family member A1)
- ALDH8A1 (aldehyde dehydrogenase 8 family member A1)
- ALDH9A1 (aldehyde dehydrogenase 9 family member A1)
- ALPL (alkaline phosphatase, biomineralization associated)
- BCO1 (beta-carotene oxygenase 1)
- BCO2 (beta-carotene oxygenase 2)
- BMP2 (bone morphogenetic protein 2)
- BMP5 (bone morphogenetic protein 5)
- BMP6 (bone morphogenetic protein 6)
- CACNA1H (calcium voltage-gated channel subunit alpha1 H)
- CLCN2 (chloride voltage-gated channel 2)
- CYP11B1 (cytochrome P450 family 11 subfamily B member 1)
- CYP11B2 (cytochrome P450 family 11 subfamily B member 2)
- CYP1B1 (cytochrome P450 family 1 subfamily B member 1)
- CYP27C1 (cytochrome P450 family 27 subfamily C member 1)
- DAB2 (DAB adaptor protein 2)
- DHRS4 (dehydrogenase/reductase 4)
- DHRS4L1 (dehydrogenase/reductase 4 like 1 (pseudogene))
- DHRS4L2 (dehydrogenase/reductase 4 like 2)
- DKK3 (dickkopf Wnt signaling pathway inhibitor 3)
- EDNRB (endothelin receptor type B)
- ESD (esterase D)
- GATD1 (glutamine amidotransferase class 1 domain containing 1)
- GLO1 (glyoxalase I)
- GRHPR (glyoxylate and hydroxypyruvate reductase)
- HAGH (hydroxyacylglutathione hydrolase)
- HOGA1 (4-hydroxy-2-oxoglutarate aldolase 1)
- HYI (hydroxypyruvate isomerase (putative))
- KDM3A (lysine demethylase 3A)
- MGAT4A (alpha-1,3-mannosyl-glycoprotein 4-beta-N-acetylglucosaminyltransferase A)
- PARK7 (Parkinsonism associated deglycase)
- PCK1 (phosphoenolpyruvate carboxykinase 1)
- PDXK (pyridoxal kinase)
- PDXP (pyridoxal phosphatase)
- PNKD (PNKD metallo-beta-lactamase domain containing)
- PNPO (pyridoxamine 5'-phosphate oxidase)
- RDH10 (retinol dehydrogenase 10)
- RDH11 (retinol dehydrogenase 11)
- RDH13 (retinol dehydrogenase 13)
- REST (RE1 silencing transcription factor)
- RPE (ribulose-5-phosphate-3-epimerase)
- RPE65 (retinoid isomerohydrolase RPE65)
- RPEL1 (ribulose-5-phosphate-3-epimerase like 1)
- RPIA (ribose 5-phosphate isomerase A)
- SDR16C5 (short chain dehydrogenase/reductase family 16C member 5)
- SHPK (sedoheptulokinase)
- SLC25A10 (solute carrier family 25 member 10)
- TALDO1 (transaldolase 1)
- TKT (transketolase)
- TPI1 (triosephosphate isomerase 1)
- WNT4 (Wnt family member 4)

Exact source: GO:0006081
